# lignan biosynthetic process

Organism: Arabidopsis thaliana
Source: Gene Ontology annotations
Aspect: biological process
Evidence codes: IBA biological aspect of ancestor; IDA direct assay; IEA electronic annotation; IMP mutant phenotype

The chemical reactions and pathways resulting in the formation of lignans, any member of a class of plant metabolites related to lignins. Lignans are usually found as phenylpropanoid dimers in which the phenylpropanoid units are linked tail to tail and thus having a 2,3 dibenzylbutane skeleton, but higher oligomers can also exist.

Genes annotated directly (6):
- AT4G11180 (Disease resistance-responsive (dirigent-like protein) family protein): acts upstream of or within, IMP PMID:20023150 | involved in, IEA
- AT4G39230 (NmrA-like negative transcriptional regulator family protein): involved in, IDA PMID:26601823; IBA
- DIR5 (Disease resistance-responsive (dirigent-like protein) family protein): involved in, IEA
- DIR6 (Disease resistance-responsive (dirigent-like protein) family protein): involved in, IEA
- PRR1 (pinoresinol reductase 1): acts upstream of or within, IDA PMID:18347017 | involved in, IBA; IEA
- PRR2 (pinoresinol reductase 2): acts upstream of or within, IDA PMID:18347017 | involved in, IBA; IEA

Genes annotated directly: involved in, IBA (4):
AT1G75290, AT4G34540, AT1G75300, AT1G75280

Further genes annotated to more specific terms (2):
AT4G11190, AT4G11210

Identifier: GO:0009807
Synonyms: lignan anabolism; lignan biosynthesis; lignan formation; lignan synthesis
Parent terms: is a phenylpropanoid biosynthetic process; is a lignan metabolic process
Child terms with annotated genes: (-)-pinoresinol biosynthetic process (5)
